D-glucosamine catabolic process
Xenopus tropicalis, Gene Ontology annotations

The chemical reactions and pathways resulting in the breakdown of glucosamine (2-amino-2-deoxyglucopyranose), an aminodeoxysugar that occurs in combined form in chitin.

Identifier: GO:0006043
Synonyms: chitosamine catabolic process; chitosamine catabolism; glucosamine breakdown; glucosamine catabolic process; glucosamine catabolism; glucosamine degradation
Parent terms: is a D-glucosamine metabolic process; is a glucosamine-containing compound catabolic process
Aspect: biological process
Evidence codes: IBA biological aspect of ancestor

Genes annotated directly (2):
- gnpda2 (glucosamine-6-phosphate deaminase 2): involved in, IBA
- gnpda1 (glucosamine-6-phosphate deaminase 1): involved in, IBA
